# ccr10

Organism: Homo sapiens
Source: Harmonizome dataset GeneRIF Biological Term Annotations
Set type: biological term
Association: gene-biological term associations from literature-supported statements describing functions of genes
Measurement: association by literature curation

chemokine (C-C motif) receptor 10. Chemokines are a group of small (approximately 8 to 14 kD), mostly basic, structurally related molecules that regulate cell trafficking of various types of leukocytes through interactions with a subset of 7-transmembrane, G protein-coupled receptors. Chemokines also play fundamental roles in the development, homeostasis, and function of the immune system, and they have effects on cells of the central nervous system as well as on endothelial cells involved in angiogenesis or angiostasis. Chemokines are divided into 2 major subfamilies, CXC and CC, based on the arrangement of the first 2 of the 4 conserved cysteine residues; the 2 cysteines are separated by a single amino acid in CXC chemokines and are adjacent in CC chemokines. CCR10 is the receptor for CCL27 (SCYA27; MIM 604833); CCR10-CCL27 interactions are involved in T cell-mediated skin inflammation (Homey et al., 2002 [PubMed 11821900]).[supplied by OMIM, Mar 2008] (NCBI Entrez Gene Database, 2826)

Genes (15):
ACKR2 ANXA1 CCL27 CCL28 CCR10 CCR4 CCR6 CCR7 CCR9 ETS1 JCHAIN KLHDC1 PDPN TLR2 VDR
